Organism: Drosophila melanogaster
Source: Gene Ontology annotations
Aspect: cellular component
Evidence codes: IBA biological aspect of ancestor; IDA direct assay; IEA electronic annotation; IPI physical interaction

Genes annotated directly (16):
- CG12885 (uncharacterized protein): part of, IEA
- CG17440 (uncharacterized protein): part of, IEA; IBA
- ash2 (absent, small, or homeotic discs 2): part of, IDA PMID:21694722; IPI PMID:21694722; IDA PMID:21875999; IDA PMID:22048023; 2 more
- wds (will die slowly): part of, IDA PMID:21694722; IPI PMID:21694722; IDA PMID:21875999; IDA PMID:22048023; 1 more
- Dpy-30L2 (Dpy-30-like 2): part of, IEA
- Wdr82 (WD repeat domain 82): part of, IDA PMID:21694722; IPI PMID:21694722; IDA PMID:21875999; IBA
- Hcf (Host cell factor): part of, IDA PMID:21694722; IPI PMID:21694722; IDA PMID:21875999
- BOD1 (Biorientation Defective 1): part of, IBA
- CG3347 (uncharacterized protein): part of, IEA; IBA
- Dpy-30L1 (Dpy-30-like 1): part of, IDA PMID:21694722; IPI PMID:21694722; IDA PMID:21875999; IEA
- Cfp1 (CXXC finger protein 1): part of, IDA PMID:21694722; IPI PMID:21694722; IDA PMID:21875999; IEA; 1 more
- CG3515 (uncharacterized protein): part of, IBA
- Set1 (SET domain containing 1): part of, IDA PMID:21694722; IPI PMID:21694722; IDA PMID:21875999; IDA PMID:22048023; 2 more
- CG10931 (uncharacterized protein): part of, IBA
- Rbbp5 (Retinoblastoma binding protein 5): part of, IDA PMID:21694722; IPI PMID:21694722; IDA PMID:21875999; IEA; 1 more
- Pcl (Polycomblike): part of, IEA

GO term: Set1C/COMPASS complex
A conserved protein complex that catalyzes methylation of histone H3. In Saccharomyces the complex contains Shg1p, Sdc1p, Swd1p, Swd2p, Swd3p, Spp1p, Bre2p, and the trithorax-related Set1p; in mammals it contains the catalytic subunit (SETD1A or SETD1B), WDR5, WDR82, RBBP5, ASH2L/ASH2, CXXC1/CFP1, HCFC1 and DPY30.
Identifier: GO:0048188
Synonyms: COMPASS complex; Set1/COMPASS complex; Set1C
Parent terms: is a histone methyltransferase complex
